nucleosomal DNA binding
Canis lupus familiaris, Gene Ontology annotations

Binding to the DNA portion of a nucleosome.

Identifier: GO:0031492
Parent terms: is a chromatin DNA binding; is a nucleosome binding
Aspect: molecular function
Evidence codes: IBA biological aspect of ancestor; IEA electronic annotation

Genes annotated directly (2):
- A0A8I3PMJ3: enables, IBA; IEA
- H1-0 (H1.0 linker histone): enables, IBA; IEA

Genes annotated directly: enables, IEA (29):
A0A8I3MB42 A0A8I3MGW2 A0A8I3MLY3 A0A8I3MSA4 A0A8I3MXU4 A0A8I3N458 A0A8I3N8M3 A0A8I3NAV7 A0A8I3NSI4 A0A8I3P6E0 A0A8I3P8B5 A0A8I3PB03 A0A8I3PE08 A0A8I3PEX4 A0A8I3PQD1 A0A8I3PQF5 A0A8I3Q4H5 A0A8I3Q546 A0A8I3Q7B3 A0A8I3Q811 A0A8I3Q9V1 HMGN1 HMGN2 HMGN3 HMGN4
LOC119871538 LOC119876617 MACROH2A1 SMARCE1

Genes annotated directly: enables, IBA (5):
A0A8I3PNY9, H1-4, A0A8I3NNQ0, H1-3, H1-5
